GO term: FAT10 activating enzyme activity
Species: Gallus gallus
Database: Gene Ontology annotations
Description: Catalysis of the activation of the small ubiquitin-related modifier FAT10, through the formation of an ATP-dependent high-energy thiolester bond.
Identifier: GO:0019780
Parent terms: is a ubiquitin-like modifier activating enzyme activity
Aspect: molecular function
Evidence codes: IBA biological aspect of ancestor; IEA electronic annotation

Genes annotated directly (1):
- UBA6 (ubiquitin like modifier activating enzyme 6): enables, IBA; IEA
